Gene list: m-AAA complex
Species: Homo sapiens
Database: Enrichr library Jensen COMPARTMENTS
Set type: proteins located in a subcellular compartment
Resource: http://compartments.jensenlab.org/

Genes (43):
SETX, NDUFA9, RHBDL1, IMMT, CYP11A1, SPG7, COX10, ZBTB22, OMA1, SAA1, THBD, WDTC1, PHB1, OXA1L, GABPB1, LAP3, YME1L1, ABCB6, NDUFAF2, SULT1A3, PHB2, NDUFAF3, MCU, SELENOP, TNS1,
STAR, NDUFAF6, FBN1, CLEC5A, SP7, MAIP1, HTRA2, NDUFAF4, SDHD, NDUFS3, NDUFAF5, STOM, SELENOS, AFG3L2, PARL, LONP1, NDUFS2, OPA1
